# Fraser syndrome 1

Organism: Danio rerio
Source: Alliance of Genome Resources disease annotations
Evidence codes: IEA electronic annotation

A Fraser syndrome that has material basis in homozygous or compound heterozygous mutation in the FRAS1 gene on chromosome 4q21.21.

Associated genes (1):
- fras1 (Fraser extracellular matrix complex subunit 1): implicated via orthology, IEA based on FRAS1 (Hsa)

Identifier: DOID:0111405
Synonyms: CRYPTOPHTHALMOS SYNDROME; FRAS1-RELATED DISORDERS; FRASRS1
Parent terms: is a Fraser syndrome
